Cation-transporting P-type ATPase, C-terminal
Homo sapiens, Harmonizome dataset InterPro Predicted Protein Domain Annotations

Link: https://www.ebi.ac.uk/interpro/entry/IPR006068
Set type: protein domain
Association: protein-protein domain associations by sequence similarity to domain signatures
Measurement: association by computational motif search

Genes (16):
- ATP12A (ATPase H+/K+ transporting non-gastric alpha2 subunit)
- ATP1A1 (ATPase Na+/K+ transporting subunit alpha 1)
- ATP1A2 (ATPase Na+/K+ transporting subunit alpha 2)
- ATP1A3 (ATPase Na+/K+ transporting subunit alpha 3)
- ATP1A4 (ATPase Na+/K+ transporting subunit alpha 4)
- ATP2A1 (ATPase sarcoplasmic/endoplasmic reticulum Ca2+ transporting 1)
- ATP2A2 (ATPase sarcoplasmic/endoplasmic reticulum Ca2+ transporting 2)
- ATP2A3 (ATPase sarcoplasmic/endoplasmic reticulum Ca2+ transporting 3)
- ATP2B1 (ATPase plasma membrane Ca2+ transporting 1)
- ATP2B2 (ATPase plasma membrane Ca2+ transporting 2)
- ATP2B3 (ATPase plasma membrane Ca2+ transporting 3)
- ATP2B4 (ATPase plasma membrane Ca2+ transporting 4)
- ATP2C1 (ATPase secretory pathway Ca2+ transporting 1)
- ATP2C2 (ATPase secretory pathway Ca2+ transporting 2)
- ATP4A (ATPase H+/K+ transporting subunit alpha)
- TMEM94 (transmembrane protein 94)
